# GO0035690 cellular response to drug

Organism: Mus musculus
Source: miEAA, miRWalk GO mature

microRNAs (20):
- mmu-miR-24-3p
- mmu-miR-30e-5p
- mmu-miR-340-5p
- mmu-miR-541-5p
- mmu-miR-223-3p
- mmu-let-7c-5p
- mmu-let-7b-5p
- mmu-miR-324-3p
- mmu-miR-140-5p
- mmu-miR-709
- mmu-miR-449a-5p
- mmu-miR-96-5p
- mmu-miR-26a-5p
- mmu-miR-27b-3p
- mmu-miR-136-5p
- mmu-miR-124-3p
- mmu-miR-122-5p
- mmu-miR-451a
- mmu-miR-301b-3p
- mmu-miR-362-5p
